Organism: Homo sapiens
Source: Harmonizome dataset InterPro Predicted Protein Domain Annotations
Set type: protein domain
Association: protein-protein domain associations by sequence similarity to domain signatures
Measurement: association by computational motif search

Genes (10):
ATRNL1, EGFL7, ITGB1, ITGB4, ITGB6, ITGB8, ITGBL1, TENM4, TNC, TNR

Set: EGF-like domain, extracellular
Link: https://www.ebi.ac.uk/interpro/entry/IPR013111
